GO term: negative regulation of phosphatidylinositol 3-kinase/protein kinase B signal transduction
Species: Macaca mulatta
Database: Gene Ontology annotations
Description: Any process that stops, prevents, or reduces the frequency, rate or extent of phosphatidylinositol 3-kinase/protein kinase B signal transduction.
Identifier: GO:0051898
Synonyms: negative regulation of phosphatidylinositol 3-kinase signaling/protein kinase B signal transduction; negative regulation of PI3K-PKB/Akt pathway; negative regulation of PI3K/Akt signal transduction; negative regulation of PI3K/PKB signal transduction
Parent terms: is a regulation of phosphatidylinositol 3-kinase/protein kinase B signal transduction; is a negative regulation of intracellular signal transduction
Regulates: negatively regulates phosphatidylinositol 3-kinase/protein kinase B signal transduction
Aspect: biological process
Evidence codes: IBA biological aspect of ancestor; IEA electronic annotation; ISS sequence or structural similarity

Genes annotated directly (9):
- A0A1D5Q6Q1: involved in, IBA
- BANK1 (B cell scaffold protein with ankyrin repeats 1): involved in, IBA
- FLCN (folliculin): involved in, ISS
- HYAL2 (hyaluronidase 2): involved in, IEA; ISS
- INPP5K (inositol polyphosphate-5-phosphatase K): involved in, IEA; IBA
- MAGI2 (membrane associated guanylate kinase, WW and PDZ domain containing 2): involved in, IEA; ISS
- PHLDA3 (pleckstrin homology like domain family A member 3): involved in, IBA; IEA
- PIK3IP1 (phosphoinositide-3-kinase interacting protein 1): involved in, IBA; IEA
- PLEKHA1 (pleckstrin homology domain containing A1): involved in, IBA; IEA

Genes annotated directly: involved in, IEA (27):
AIM2, DAB2IP, DAG1, DDIT3, EPHA7, F7H478, FKBP5, GPER1, LEMD2, MMP3, MSTN, MUL1, NHERF1, NOP53, PHLPP1, PIK3CB, PIP5KL1, PTPRJ, RACK1, SFRP5, SH2B3, SIRT1, SIRT7, STAMBP, TREM2,
USP49, WDR91
